Organism: Gallus gallus
Source: Gene Ontology annotations
Aspect: biological process
Evidence codes: IBA biological aspect of ancestor; IEA electronic annotation

Genes annotated directly (2):
- CHRNA3 (cholinergic receptor nicotinic alpha 3 subunit): involved in, IEA
- CHRNB4 (cholinergic receptor nicotinic beta 4 subunit): involved in, IBA; IEA

GO term: synaptic transmission involved in micturition
The process of communication from a neuron to a smooth muscle in the bladder that contributes to the expulsion of urine from the body.
Identifier: GO:0060084
Parent terms: is a neuromuscular synaptic transmission; part of micturition
